isopentenyl diphosphate biosynthetic process
Schizosaccharomyces pombe, Gene Ontology annotations

The chemical reactions and pathways resulting in the formation of isopentenyl diphosphate, an isomer of dimethylallyl diphosphate and the key precursor of all isoprenoids.

Identifier: GO:0009240
Synonyms: IPP biosynthesis; IPP biosynthetic process; isopentenyl diphosphate anabolism; isopentenyl diphosphate biosynthesis; isopentenyl diphosphate formation; isopentenyl diphosphate synthesis
Parent terms: is a phospholipid biosynthetic process; is a isopentenyl diphosphate metabolic process; part of isoprenoid biosynthetic process
Child terms with annotated genes: isopentenyl diphosphate biosynthetic process, mevalonate pathway (4)
Aspect: biological process
Evidence codes: IBA biological aspect of ancestor

Genes annotated directly (1):
- idi1 (isopentenyl-diphosphate delta-isomerase Idi1): involved in, IBA

Further genes annotated to more specific terms (4):
erg8, hmg1, erg12, mvd1
